# PDAP1

Organism: Homo sapiens
Source: miEAA, NPInter mature

microRNAs (3):
hsa-miR-30c-2-3p hsa-miR-186-3p hsa-miR-877-3p
